Organism: Homo sapiens
Source: Probes & Drugs

Targets (5):
- GYRA: biochemical pActivity 5.22
- GYRB: biochemical pActivity 5.22
- SCN3A (sodium voltage-gated channel alpha subunit 3): biochemical pActivity 4.59
- SCN4A (sodium voltage-gated channel alpha subunit 4): biochemical pActivity 4.82
- SCN9A (sodium voltage-gated channel alpha subunit 9): biochemical pActivity 4.8

Compound: PD191585
